Gene set: CXCR3
Species: Homo sapiens
Database: Harmonizome dataset Pathway Commons Protein-Protein Interactions
Description: chemokine (C-X-C motif) receptor 3. This gene encodes a G protein-coupled receptor with selectivity for three chemokines, termed CXCL9/Mig (monokine induced by interferon-g), CXCL10/IP10 (interferon-g-inducible 10 kDa protein) and CXCL11/I-TAC (interferon-inducible T cell a-chemoattractant). Binding of chemokines to this protein induces cellular responses that are involved in leukocyte traffic, most notably integrin activation, cytoskeletal changes and chemotactic migration. Alternatively spliced transcript variants encoding different isoforms have been found for this gene. One of the isoforms (CXCR3-B) shows high affinity binding to chemokine, CXCL4/PF4 (PMID:12782716). [provided by RefSeq, Jun 2011] (NCBI Entrez Gene Database, 2833)
Link: http://www.ncbi.nlm.nih.gov/gene/2833
Set type: interacting protein
Association: protein-protein associations from low-throughput or high-throughput protein-protein interaction data
Measurement: association by data aggregation

Genes (41):
ARRB1 ARRB2 CALM1 CAMK2A CCL11 CCL13 CCL5 CCL7 CSNK1A1 CXCL10 CXCL11 CXCL13 CXCL9 DNM1 FKBP1A GNAI1 GNAI2 GNAI3 GNAO1 GNAZ GNB1 GNG2 GRK6 MAP2K3 MAP2K6
MAPK1 MAPK3 NFATC2 NFATC3 NOS3 PF4 PPP3CB PRKCA PRKCB PRKCD PRKCG PTK2 PTK2B RASGRP2 SPHK1 VCAN
